Organism: Mus musculus
Source: Mouse Genome Informatics, Mammalian Phenotype annotations of single-gene genotypes

Genes whose perturbation gives this phenotype (17):
- Ntf5 (neurotrophin 5): Ntf5<tm1Gdy>/Ntf5<tm1Gdy> PMID:7746324; Ntf5<tm1Jae>/Ntf5<tm1Jae> PMID:7746325
- Hoxb1 (homeobox B1): Hoxb1<tm5Mrc>/Hoxb1<tm5Mrc> PMID:14960494
- Gal (galanin and GMAP prepropeptide): Gal<tm1Wyn>/Gal<tm1Wyn> PMID:11016970
- Hoxa2 (homeobox A2): Hoxa2<tm2(cre)Mrc>/Hoxa2<tm2(cre)Mrc> PMID:14960494
- Ntrk1 (neurotrophic tyrosine kinase, receptor, type 1): Ntrk1<tm1Par>/Ntrk1<tm1Par> PMID:10681461; Ntrk1<tm2(Ntrk3)Apat>/Ntrk1<tm2(Ntrk3)Apat> PMID:15247919; Ntrk1<tm1Apat>/Ntrk1<tm1Apat> PMID:15247919; 1 more
- Ntrk3 (neurotrophic tyrosine kinase, receptor, type 3): Ntrk3<tm1Par>/Ntrk3<tm1Par> PMID:9405689; Ntrk3<tm1Kln>/Ntrk3<tm1Kln> PMID:11877382; Ntrk3<tm1Par>/Ntrk3<tm1Par> PMID:9364058
- Bdnf (brain derived neurotrophic factor): Bdnf<tm1Gdy>/Bdnf<tm1Gdy> PMID:7746324; Bdnf<tm1Jae>/Bdnf<tm1Jae> PMID:7746325; Bdnf<tm1Lfr>/Bdnf<tm1Lfr> PMID:8137432; 2 more
- Ntf3 (neurotrophin 3): Ntf3<tm1Jae>/Ntf3<+> PMID:10188952; Ntf3<tm1Par>/Ntf3<tm1Par> PMID:10681461
- Prdm12 (PR domain containing 12): Prdm12<tm1Ejbd>/Prdm12<tm1Ejbd> PMID:30917309
- Ntrk2 (neurotrophic tyrosine kinase, receptor, type 2): Ntrk2<tm1Kln>/Ntrk2<tm1Kln> PMID:11877382
- Nmnat2 (nicotinamide nucleotide adenylyltransferase 2): Nmnat2<Tn(sb-Tyr)2172.P9KK4BOve>/Nmnat2<Tn(sb-Tyr)2172.P9KK4BOve> PMID:23082226
- Heyl (hairy/enhancer-of-split related with YRPW motif-like): Heyl<tm1.2Abmu>/Heyl<tm1.2Abmu> PMID:19631204
- m5Sapc: m5Sapc/m5Sapc PMID:16354937
- Nrg1 (neuregulin 1): Nrg1<tm1Lwr>/Nrg1<tm1Lwr> PMID:10707974
- Bcl2 (B cell leukemia/lymphoma 2): Bcl2<tm1Mpin>/Bcl2<tm1Mpin> PMID:8755480
- Gdf15 (growth differentiation factor 15): Gdf15<tm1Kuns>/Gdf15<tm1Kuns> PMID:19864576
- Entpd3 (ectonucleoside triphosphate diphosphohydrolase 3): Entpd3<tm1.1Mjz>/Entpd3<tm1.1Mjz> PMID:25717362

Further genes annotated to more specific terms (169):
Foxn4, Aipl1, Prdm13, Epg5, Ppt1, Tshr, Rpl24, Mtnr1a, Usp45, Pde6c, Atp2b2, Tmem43, Myo15a, Kcnv2, Pde6d, Bsg, Mif, Slc4a7, Slc12a7, Pde6g, Cln3, Pax2, Fgf20, Asrgl1, Map3k1,
Crb1, Ush1g, Clrn1, Otx2, Guca1a, Eya1, Slc7a14, Hmx2, Pxdn, Cdc14a, Mir124a-1hg, Bcar3, Atp8a2, Cerkl, Opa1, Igfbp3, Ptf1a, Vldlr, Mirc35hg, Alg10, Six1, Mertk, Thrb, Col11a1, Epor,
Cx3cr1, Cldn9, Atxn7, Fgfr1, Wdr81, Ap1g1, Ncam1, Whrn, Stra6, Agtpbp1, Serpinf1, Igf1r, Syne2, Fos, Sdccag8, Hgf, Mir124a-1, Ndp, Smoc1, Impg2, Cfap418, Prph2, Mitf, Sod1, Rtbdn,
Rp1, Lamb2, Nptn, Lama2, Acan, Cdh23, Pde6a, Fasl, Slc1a1, Nrl, Cnga3, Clcn3, Nr1h2, Atp6v1b1, Klc2, Jag1, Sema4a, Slc26a4, Cngb3, Rd3, Pomgnt1, mix, Hr, Gsdme, Slc44a2,
Slc17a8, Tub, Nxnl1, Rlbp1, Atoh7, Trim2, conls, Tulp1, Clcc1, Rho, Ubb, Pdgfrb, Tmprss3, Srrm4, Prom1, Pou4f3, Cdkn2d, Nxnl2, Myo6, Opa3, Bhlhe22, Cys1, Rpgr, Adrb2, Gas2,
Atoh1, Barhl2, Slc12a2, Rs1, Hmx3, Tyr, Mir96, Kcnq1, Slc26a5, Yap1, Crx, Oat, Cachd1, Slc25a46, Bbs2, m12Anu, Carns1, Kcne1, Cm, Rp2, Pou4f2, E2f1, Slc1a3, Rorb, Ptpn6,
Gfi1, Pde6b, Myo3a, Tlcd3b, Gucy1a1, Ush2a, Naglu, Gdf11, Chd7, Sox2, Rp1l1, Mef2d, Gucy2e, Chm, Myo7a, Cacna1f, Atf2, C1qtnf5, Cngb1

Phenotype: decreased sensory neuron number
fewer than normal numbers of cells that innervate an effector (muscle or glandular) tissue and are responsible for transmission of sensory impulses
Identifier: MP:0000966
Synonyms: reduced sensory neuron number
Parent terms: is a abnormal sensory neuron morphology; is a decreased neuron number
Child terms with annotated genes: decreased retina photoreceptor cell number (76); decreased vestibular hair cell number (15); decreased cochlear hair cell number (56); decreased retina ganglion cell number (27); decreased amacrine cell number (12); decreased olfactory sensory neuron number (2)
